CEBPD (CCAAT enhancer binding protein delta)
Homo sapiens, ChEA3 tissue library, innate immunity

Content: genes co-expressed with the factor in samples of this tissue

Co-expressed genes (300):
SLC25A28 RND1 ARID5A FFAR3 ITPKC BCL3 SLAMF1 NOD1 RHCG ACOX3 MRPS24 IL10 IL27 ADA PTX3 TNFSF9 SOCS1 SLCO3A1 OGFR IL15 PHF11 CFAP99 ADRB2 EHD1 SHFL
NECTIN2 CTNNBL1 SMCO4 TRIP10 DUSP2 N4BP2L1 GPR132 SMIM3 OSR2 STX5 C2orf76 SSTR2 IL1RN PTGIR APOL2 NANS GGN PML DNAAF1 PRR5 JUNB FPGS STAT4 TRADD HLX
PGM5 SOCS3 SCN1B NIPAL4 DYRK3 RIPK1 ELL SERPINB1 GNRH2 HES4 IL15RA CDC42EP2 IL7 ZNRF1 KISS1R MAD2L2 RNF149 HAS1 SPATA31E1 DYNLT1 CYP7B1 BATF2 SPSB1 CCDC9 RP11-574K11.31
ANGPTL4 PTGES3P1 GADD45B ACOD1 TICAM1 CARD16 ISG20 ADPRS PANX1 RTP4 TNIP3 TNFAIP8 LILRA5 CDCA4 MEFV ADIRF CYRIA MAMLD1 ZGPAT RBM17 YJU2 BCL2A1 HPN RELA BLACE
ICAM1 GTF2B RNF19B BAG1 SLAMF7 C1orf21 STAT5A BATF SYTL3 TMEM63B LILRB3 RP11-234B24.6 C11orf96 KLF9 SPHK1 ZBTB42 ZNF277 RDH14 CAPSL LRRC32 HIGD2B ETV7 RBCK1 THAP2 RP11-465B22.3
IFI44 WI2-1896O14.1 RP11-210H10__A.1 PRDM8 GMEB2 VPS9D1 CASP1 GPR42 RIPOR3 GFPT2 HES1 GCKR APOL1 TMEM217 LY86 TRAF3IP2 LRG1 CHMP4B CCL4 NFKB2 RBM22 FAM186B CTD-3088G3.8 PRPF3 DHX58
NEURL3 BLVRA GBP2 LIMS2 GPRC5A REC8 TJP2 SNAI1 ANKLE2 MGAM NINJ1 TSLP CD40 CCL4L2 TNIP1 NOCT CMAHP ATF7IP2 ATP10A CASP4 CCDC71L SOD2 HDX LACTB SELENOO
NFKBIA ETV3L STRIP2 MAP3K8 THAP3 MOB2 NKX3-1 C18ORF21 RCSD1 CDK9 FBXL8 RP11-12A2.1 CLCF1 TRMT44 OXTR RHOU SETP9 PTPN1 PTPN2 G0S2 SMS R3HDM4 SNN SBNO2 IDUA
PCED1A ENY2 PDGFRL TRIM25 UBE2S ABTB2 PXT1 RP11-726G1.1 ERFE NDST2 ISG15 NOD2 GGCT RIGI SAXO1 LILRB2 ECHDC3 TCP10L2 DUSP1 KRTCAP3 BANP IFI35 CGAS BABAM2 TIPARP
OASL LMO2 TRAF1 DNAJB6 TTC38 TREX1 UBE2D1 C11orf91 DPEP2 RP11-274B21.3 EFNA1 RBBP8 TICAM2 ARL5B TGM7 KMO SMAD7 MAX CCL5 ETHE1 PFKFB3 SQOR NAPA RAD9A MB21D2
LHX2 STARD5 PGS1 ACTN2 ZNRF2 TM4SF4 TSEN34 LITAF CASP5 CCDC71 DUSP22 WBP4 SIGIRR RASL11A GSDMD ELK1 PRXL2C TMEM54 ADAD2 RP11-626A5.2 ASTL PARP12 MAD2L1BP KRT8P42 HOXD11
RNF122 RILP POMZP3 ELL2 CSTA HERC6 GATA5 CFHR3 EXOC3L1 FOXF1 MCUB TNFRSF1B TMEM185B GADD45G RBM7 SPATA2 DIRC3 EIF4EBP3 CR1L FOSL2 TDRD7 ZAN CTSF LCN6 PRLR
